GO term: inferior colliculus development
Species: Mus musculus
Database: Gene Ontology annotations
Description: The process whose specific outcome is the progression of the inferior colliculus over time, from its formation to the mature structure. The inferior colliculus (IC) (Latin, lower hill) is the principal midbrain nucleus of the auditory pathway and receives input from several more peripheral brainstem nuclei in the auditory pathway, as well as inputs from the auditory cortex. The inferior colliculus has three subdivisions: the central nucleus (CIC), a dorsal cortex (DCIC) by which it is surrounded, and an external cortex (ICX) which is located laterally.
Identifier: GO:0061379
Parent terms: is a animal gross anatomical part developmental process; part of corpora quadrigemina development
Aspect: biological process
Evidence codes: IMP mutant phenotype

Genes annotated directly (2):
- Tfap2d (transcription factor AP-2, delta): acts upstream of or within, IMP (results in development of inferior colliculus) PMID:21858141
- Foxb1 (forkhead box B1): involved in, IMP PMID:11170346
